Metabolic Effects of Oncogenes and Tumor Suppressor in Cancer Cells
Homo sapiens, Enrichr library Elsevier Pathway Collection

Set type: genes taking part in a curated pathway
Resource: http://www.transgene.ru/disease-pathways/

Genes (68):
- PGAM1 (phosphoglycerate mutase 1)
- HIF1A (hypoxia inducible factor 1 subunit alpha)
- PGK1 (phosphoglycerate kinase 1)
- GAPDH (glyceraldehyde-3-phosphate dehydrogenase)
- PKLR (pyruvate kinase L/R)
- PDK3 (pyruvate dehydrogenase kinase 3)
- SLC2A1 (solute carrier family 2 member 1)
- RB1 (RB transcriptional corepressor 1)
- ENO1 (enolase 1)
- VHL (von Hippel-Lindau tumor suppressor)
- PDPK1 (3-phosphoinositide dependent protein kinase 1)
- GLS2 (glutaminase 2)
- SLC7A5 (solute carrier family 7 member 5)
- PIK3CA (phosphatidylinositol-4,5-bisphosphate 3-kinase catalytic subunit alpha)
- PDK1 (pyruvate dehydrogenase kinase 1)
- KRAS (KRas proto-oncogene, GTPase)
- SHMT1 (serine hydroxymethyltransferase 1)
- HRAS (HRas proto-oncogene, GTPase)
- ACACB (acetyl-CoA carboxylase beta)
- TP53 (tumor protein p53)
- FADS2 (fatty acid desaturase 2)
- ACSL1 (acyl-CoA synthetase long chain family member 1)
- ACLY (ATP citrate lyase)
- SLC7A11 (solute carrier family 7 member 11)
- CAD (carbamoyl-phosphate synthetase 2, aspartate transcarbamylase, and dihydroorotase)
- PYCR1 (pyrroline-5-carboxylate reductase 1)
- PIK3R1 (phosphoinositide-3-kinase regulatory subunit 1)
- GSK3B (glycogen synthase kinase 3 beta)
- SLC2A4 (solute carrier family 2 member 4)
- ACACA (acetyl-CoA carboxylase alpha)
- RHEB (Ras homolog, mTORC1 binding)
- PFKFB3 (6-phosphofructo-2-kinase/fructose-2,6-biphosphatase 3)
- STK11 (serine/threonine kinase 11)
- MIR23A (microRNA 23a)
- HK2 (hexokinase 2)
- GLS (glutaminase)
- AKT1 (AKT serine/threonine kinase 1)
- MIR23B (microRNA 23b)
- PFKM (phosphofructokinase, muscle)
- TIGAR (TP53 induced glycolysis regulatory phosphatase)
- NRAS (NRAS proto-oncogene, GTPase)
- ALDH18A1 (aldehyde dehydrogenase 18 family member A1)
- TCF4 (transcription factor 4)
- LDHA (lactate dehydrogenase A)
- SLC1A5 (solute carrier family 1 member 5)
- DGAT1 (diacylglycerol O-acyltransferase 1)
- LEF1 (lymphoid enhancer binding factor 1)
- FASN (fatty acid synthase)
- ACSS2 (acyl-CoA synthetase short chain family member 2)
- LDLR (low density lipoprotein receptor)
- GPI (glucose-6-phosphate isomerase)
- SREBF1 (sterol regulatory element binding transcription factor 1)
- CTNNB1 (catenin beta 1)
- MYC (MYC proto-oncogene, bHLH transcription factor)
- GPAM (glycerol-3-phosphate acyltransferase, mitochondrial)
- RPS6KB1 (ribosomal protein S6 kinase B1)
- SCD (stearoyl-CoA desaturase)
- TSC2 (TSC complex subunit 2)
- HMGCR (3-hydroxy-3-methylglutaryl-CoA reductase)
- SREBF2 (sterol regulatory element binding transcription factor 2)
- EPAS1 (endothelial PAS domain protein 1)
- PTEN (phosphatase and tensin homolog)
- NF1 (neurofibromin 1)
- PDHA1 (pyruvate dehydrogenase E1 subunit alpha 1)
- RELA (RELA proto-oncogene, NF-kB subunit)
- SLC3A2 (solute carrier family 3 member 2)
- TSC1 (TSC complex subunit 1)
- SLC2A3 (solute carrier family 2 member 3)
